CNNM2 (Homo sapiens): relations recorded in MSigDB transcription factor motif sets

CNNM2 has its expression controlled by ESR1; GCM1; GTF3A; LMO2; MAZ; MTF1; MYOD1; NKX2-1; PAX3; REPIN1; TCF3; TFAP4.